peroxisomal biogenesis disorder
Rattus norvegicus, Alliance of Genome Resources disease annotations

A peroxisomal biogenesis disorder that has material basis in defects in PEX genes.

Identifier: DOID:0080377
Synonyms: peroxisome biogenesis disorders
Parent terms: is a peroxisomal disease
Child terms with annotated genes: peroxisome biogenesis disorder 2A (2); peroxisome biogenesis disorder 3A (1); peroxisome biogenesis disorder 4A (1); peroxisome biogenesis disorder 5A (1); peroxisome biogenesis disorder 6A (1); peroxisome biogenesis disorder 7A (1); peroxisome biogenesis disorder 8A (1); peroxisome biogenesis disorder 10A (1); peroxisome biogenesis disorder 11A (1); peroxisome biogenesis disorder 12A (1); peroxisome biogenesis disorder 13A (1); peroxisome biogenesis disorder 2B (1); Heimler syndrome 1 (1); Heimler syndrome 2 (1); peroxisome biogenesis disorder 1B (1); peroxisome biogenesis disorder 3B (1); peroxisome biogenesis disorder 4B (1); peroxisome biogenesis disorder 5B (1); peroxisome biogenesis disorder 6B (1); peroxisome biogenesis disorder 7B (1); peroxisome biogenesis disorder 8B (1); peroxisome biogenesis disorder 9B (1); peroxisome biogenesis disorder 11B (1); peroxisome biogenesis disorder 10B (1); Peroxisome Biogenesis Disorder, Complementation Group 14 (1); Zellweger syndrome (19)
Evidence codes: IEA electronic annotation

Associated genes (8):
- Rhoc (ras homolog family member C): implicated via orthology, IEA based on Rho1 (Dme)
- Pex6 (peroxisomal biogenesis factor 6): implicated via orthology, IEA based on PEX6 (Sce)
- Pex1 (peroxisomal biogenesis factor 1): implicated via orthology, IEA based on PEX1 (Sce)
- Pex5l (peroxisomal biogenesis factor 5-like): implicated via orthology, IEA based on Pex5 (Dme)
- Pex5 (peroxisomal biogenesis factor 5): implicated via orthology, IEA based on Pex5 (Dme)
- Rhob (ras homolog family member B): implicated via orthology, IEA based on Rho1 (Dme)
- Rhoa (ras homolog family member A): implicated via orthology, IEA based on Rho1 (Dme)
- Rhoal1 (ras homolog family member A like 1): implicated via orthology, IEA based on Rho1 (Dme)

Further genes annotated to more specific terms (16):
Abcd3 Il2 Nr5a1 Pex10 Pex11b Pex12 Pex13 Pex14 Pex16 Pex19 Pex2 Pex26 Pex3 Pex7 Phyh Scp2
